CXCR5 chemokine receptor binding
Homo sapiens, Gene Ontology annotations

Binding to a CXCR5 chemokine receptor.

Identifier: GO:0031724
Synonyms: type 1 Burkitt's lymphoma receptor binding
Parent terms: is a CXCR chemokine receptor binding
Aspect: molecular function
Evidence codes: IDA direct assay

Genes annotated directly (1):
- CXCL13 (C-X-C motif chemokine ligand 13): enables, IDA PMID:9463416
